# nephron tubule morphogenesis

Organism: Danio rerio
Source: Gene Ontology annotations
Aspect: biological process
Evidence codes: IEA electronic annotation; IMP mutant phenotype

The process in which the anatomical structures of a nephron tubule are generated and organized. A nephron tubule is an epithelial tube that is part of the nephron, the functional part of the kidney.

Genes annotated directly (2):
- ponzr1 (plac8 onzin related protein 1): acts upstream of or within, IMP PMID:22274699
- wt1b (WT1 transcription factor b): involved in, IEA

Further genes annotated to more specific terms (9):
efhc2 ezh2 fgf1a fn1a gdnfa hand2 kif26ba klhl3 tcf21

Identifier: GO:0072078
Parent terms: is a renal tubule morphogenesis; is a nephron epithelium morphogenesis; part of nephron tubule development
Child terms with annotated genes: pronephric nephron tubule morphogenesis (4); nephron tubule formation (1); distal tubule morphogenesis (2); proximal tubule morphogenesis (2); mesonephric tubule morphogenesis (4)
